Organism: Mus musculus
Source: miEAA, miRWalk GO mature

microRNAs (9):
- mmu-miR-541-5p
- mmu-miR-149-5p
- mmu-miR-15a-5p
- mmu-miR-24-3p
- mmu-miR-136-5p
- mmu-miR-425-5p
- mmu-miR-34b-5p
- mmu-miR-340-5p
- mmu-miR-19b-3p

microRNA set: GO0044342 type b pancreatic cell proliferation
